Disease: Acute Experimental Pancreatitis
Species: Homo sapiens
Database: Rat Genome Database disease ontology annotations
Description: Acute inflammation of the pancreas induced experimentally in laboratory animals.
Identifier: DOID:9007558
Parent terms: is a acute pancreatitis; is a Experimental Pancreatitis
Evidence codes: IDA direct assay; ISO sequence orthology

Genes annotated directly (34):
- IL4 (interleukin 4): treatment, ISO PMID:24876883
- SERPINF1 (serpin family F member 1): ISO PMID:10360224
- PTAFR (platelet activating factor receptor): treatment, ISO PMID:21633536
- BCL2L1 (BCL2 like 1): ISO PMID:19331832
- IL10 (interleukin 10): ISO PMID:19399939 | treatment, ISO PMID:25323753
- MIR155 (microRNA 155): ISO PMID:30497068 | treatment, ISO PMID:29937734
- MDM2 (MDM2 proto-oncogene): ISO PMID:19850968
- TNFRSF1A (TNF receptor superfamily member 1A): ISO PMID:15164724
- ATP2A2 (ATPase sarcoplasmic/endoplasmic reticulum Ca2+ transporting 2): treatment, ISO PMID:18416460
- REG3A (regenerating family member 3 alpha): ISO PMID:11066135
- VWF (von Willebrand factor): ISO PMID:17708840
- FASLG (Fas ligand): ISO PMID:15797225 | severity, ISO PMID:15797225
- EDNRA (endothelin receptor type A): treatment, ISO PMID:12799311
- BECN1 (beclin 1): treatment, ISO PMID:22850625
- GSS (glutathione synthetase): ISO PMID:17897920
- CDKN1A (cyclin dependent kinase inhibitor 1A): ISO PMID:10451498
- SERPINC1 (serpin family C member 1): treatment, IDA PMID:19546838
- PARP1 (poly(ADP-ribose) polymerase 1): ISO PMID:16127429
- KMO (kynurenine 3-monooxygenase): disease progression, ISO PMID:26752518; ISO PMID:28398044
- TNF (tumor necrosis factor): ISO PMID:12845374; ISO PMID:15164724
- KRAS (KRas proto-oncogene, GTPase): ISO PMID:8913708
- HMGB1 (high mobility group box 1): treatment, ISO PMID:23706497
- SPINK1 (serine peptidase inhibitor Kazal type 1): treatment, ISO PMID:15765407
- PROCR (protein C receptor): ISO PMID:25688263 | treatment, ISO PMID:24749346
- MAP1LC3A (microtubule associated protein 1 light chain 3 alpha): treatment, ISO PMID:22850625
- HSPA5 (heat shock protein family A (Hsp70) member 5): ISO PMID:26464680
- JAK1 (Janus kinase 1): treatment, ISO PMID:21369693
- PROC (protein C, inactivator of coagulation factors Va and VIIIa): treatment, IDA PMID:19680809
- ICAM1 (intercellular adhesion molecule 1): treatment, ISO PMID:10201790; ISO PMID:23706497
- FAS (Fas cell surface death receptor): ISO PMID:15797225 | severity, ISO PMID:15797225
- SERPING1 (serpin family G member 1): ISO PMID:10360224
- TNFRSF1B (TNF receptor superfamily member 1B): ISO PMID:15164724
- REG1A (regenerating family member 1 alpha): ISO PMID:1985964 | severity, ISO PMID:19129610
- LAMP2 (lysosome associated membrane protein 2): ISO PMID:22850625
